Polyuria
Homo sapiens, Harmonizome dataset DisGeNET Gene-Phenotype Associations

An increased rate of urine production. (Human Phenotype Ontology, HP_0000103)

Link: https://www.disgenet.org/browser/0/1/0/C0032617
Set type: phenotype
Association: gene-phenotype associations curated from genetic association studies
Measurement: genetic association by data aggregation from genome-wide association and other genetic association studies

Genes (73):
A4GALT AGT ALB APLN AQP1 AQP2 AQP3 AQP5 ATP1A1 AVP AVPR2 B2M BSND CA2 CASR CBS CLCN5 CLCNKA CLCNKB CLDN10 CLDN16 CLDN19 CTH CTNS CUL3
CYP24A1 DOT1L EDA EDN1 FAM20A GPR37L1 GRN HNF1A HNF1B HNF4A HP IL6 ITPR3 KCNJ1 KCNJ10 LEP LNPEP LOC102724560 MAGED2 NLRP3 NLRX1 NPHP1 NPHP3 NPHP4 OXT
PLVAP PPARA PRKCA PTGES PTPN22 RAPGEF3 RAPGEF4 REN SARS2 SCT SERPINE1 SLC12A1 SLC12A3 SLC2A1 SLC34A1 SLC4A11 SLC5A2 SYVN1 TAFAZZIN TGFB1 TMEM67 UMOD WFS1
